# HER2

Organism: Homo sapiens
Source: Harmonizome dataset Kinase Library Tyrosine Kinome Atlas
Set type: kinase
Association: substrate-kinase associations from high-thorughput and low-thoroughput phosphoproteomics data
Measurement: protein expression by mass spectrometry

Genes (100):
ALOX5, LRBA, ZNF169, KCNB1, EML4, LRRK1, MCC, ARHGEF15, PPBP, TRAF3IP2, LSM14B, ARHGAP30, MAGED2, NIPSNAP1, CEP68, LURAP1L, EIF1, EIF1B, PPP2R5E, KCTD12, IKZF3, ARHGEF40, MARVELD3, CHAF1B, SEC14L3,
SEC14L2, THRB, MYL12B, FKBP5, MRPS27, ZNF326, NAALADL2, NOX5, TRIOBP, EIF3I, EXPH5, CCT8, DMAP1, BYSL, EPM2AIP1, SHROOM1, PDCD5, RTN4, TLK1, GUCY1B1, FKBP10, CEP170B, DDX41, PHLDB3, CEP43,
TRPV2, SLC12A5, PARD6B, SMG8, TLK2, GOT2, PIP5K1B, IL7R, TEX2, ZNF598, USP25, CHRM2, CHERP, MCAM, CBFB, STARD13, RAB11B, RAB11A, RABL6, WWC1, SLITRK6, UMPS, SHTN1, SH2D1B, DLG3,
CHD2, GCSAM, LILRB1, TCF25, TRPC6, PTPRE, PWP2, PRMT3, KCNJ4, PTPRA, MINDY1, UQCRC2, THEMIS2, SIPA1L1, CNOT9, PSMB4, CHD1, MAK, PTPN7, PRRC2B, HBS1L, CSNK2A2, HAVCR1, RPSA, MELK
